GO term: detoxification
Species: Sus scrofa
Database: Gene Ontology annotations
Description: Any process that reduces or removes the toxicity of a toxic substance. These may include transport of the toxic substance away from sensitive areas and to compartments or complexes whose purpose is sequestration of the toxic substance.
Identifier: GO:0098754
Parent terms: is a biological_process; part of response to toxic substance
Child terms with annotated genes: toxin catabolic process (1); detoxification of nitrogen compound (2); detoxification of inorganic compound (18); cellular detoxification (94); xenobiotic detoxification by transmembrane export across the plasma membrane (5)
Aspect: biological process
Evidence codes: IEA electronic annotation

Genes annotated directly (2):
- PCSK1N (proprotein convertase subtilisin/kexin type 1 inhibitor): involved in, IEA
- LOC100623616 (arylacetamide deacetylase): involved in, IEA

Further genes annotated to more specific terms (112):
- UBIAD1 (UbiA prenyltransferase domain containing 1)
- MAPDA (N6-Methyl-AMP deaminase)
- FABP1 (fatty acid binding protein 1)
- PRDX1 (peroxiredoxin 1)
- APOM (apolipoprotein M)
- A0A8W4F7Q6
- CLIC2 (chloride intracellular channel 2)
- TXNRD1 (thioredoxin reductase 1)
- UPK3BL2 (uroplakin 3B like 2)
- RAB40B (RAB40B, member RAS oncogene family)
- ESD (esterase D)
- MPO (myeloperoxidase)
- ABCB6 (ATP binding cassette subfamily B member 6)
- SOD2 (superoxide dismutase 2)
- SOD3 (superoxide dismutase 3)
- ADH4 (alcohol dehydrogenase 4 (class II), pi polypeptide)
- MT4 (metallothionein 4)
- AKR1A1 (aldo-keto reductase family 1 member A1)
- MB (myoglobin)
- SELENOT (selenoprotein T)
- RDH11 (retinol dehydrogenase 11)
- A0A287ASH7
- SLC22A2 (solute carrier family 22 member 2)
- SOD1 (superoxide dismutase 1)
- AKR7A2 (aldo-keto reductase family 7 member A2)
- GSTM3 (glutathione S-transferase mu 3)
- CYGB (cytoglobin)
- AMBP (alpha-1-microglobulin/bikunin precursor)
- MGST2 (microsomal glutathione S-transferase 2)
- ADK (adenosine kinase)
- LOC102157639 (multidrug and toxin extrusion protein 2)
- ADH5 (alcohol dehydrogenase 5 (class III), chi polypeptide)
- A0A900QS94
- GPX2 (glutathione peroxidase 2)
- MGST1 (microsomal glutathione S-transferase 1)
- CAT (catalase)
- PNKD (PNKD metallo-beta-lactamase domain containing)
- CPHL1 (ceruloplasmin and hephaestin like 1)
- SESN1 (sestrin 1)
- TP53INP1 (tumor protein p53 inducible nuclear protein 1)
- CLIC1 (chloride intracellular channel 1)
- APOA4 (apolipoprotein A4)
- CCS (copper chaperone for superoxide dismutase)
- GPX7 (glutathione peroxidase 7)
- MT1F
- AIFM2 (AIF family member 2)
- DUOX2 (dual oxidase 2)
- GSTO1 (glutathione S-transferase omega 1)
- SLC29A4 (solute carrier family 29 member 4)
- GPX1 (glutathione peroxidase 1)
- PRDX6 (peroxiredoxin 6)
- GSTO2 (glutathione S-transferase omega 2)
- GPX4 (glutathione peroxidase 4)
- APOE (apolipoprotein E)
- SELENOS (selenoprotein S)
- PTGS2 (prostaglandin-endoperoxide synthase 2)
- LANCL1 (LanC like glutathione S-transferase 1)
- ALDH3A1 (aldehyde dehydrogenase 3 family member A1)
- PTGS1 (prostaglandin-endoperoxide synthase 1)
- ALDH1A1 (aldehyde dehydrogenase 1 family member A1)
- MT3 (metallothionein 3)
- ALOX5AP (arachidonate 5-lipoxygenase activating protein)
- ALDH2 (aldehyde dehydrogenase 2 family member)
- SLC47A2 (solute carrier family 47 member 2)
- GPX6 (glutathione peroxidase 6)
- TXNRD2 (thioredoxin reductase 2)
- DUOX1 (dual oxidase 1)
- RALBP1 (ralA binding protein 1)
- LTC4S (leukotriene C4 synthase)
- CLYBL (citramalyl-CoA lyase)
- A0A8W4FJQ9
- TXNRD3 (thioredoxin reductase 3)
- ABCG2A (ATP binding cassette subfamily G member 2A)
- PRDX4 (peroxiredoxin 4)
- PXDN (peroxidasin)
- HAGH (hydroxyacylglutathione hydrolase)
- PRXL2A (peroxiredoxin like 2A)
- TPO (thyroid peroxidase)
- GSTK1 (glutathione S-transferase kappa 1)
- HAGHL (hydroxyacylglutathione hydrolase like)
- SESN2 (sestrin 2)
- GATD1 (glutamine amidotransferase class 1 domain containing 1)
- GPX3 (glutathione peroxidase 3)
- SUCLA2 (succinate-CoA ligase ADP-forming subunit beta)
- AQP8 (aquaporin 8)
- GSR (glutathione-disulfide reductase)
- PRDX3 (peroxiredoxin 3)
- GSTA1 (glutathione S-transferase alpha 1)
- NXN (nucleoredoxin)
- PRDX2 (peroxiredoxin 2)
- MT1E (metallothionein-1E-like)
- MT2B
- MTARC1 (mitochondrial amidoxime reducing component 1)
- SLC17A3 (solute carrier family 17 member 3)
- RDH12 (retinol dehydrogenase 12)
- SLC11A1 (solute carrier family 11 member 1)
- LOC102166944
- SLC39A8 (solute carrier family 39 member 8)
- ATP7B (ATPase copper transporting beta)
- SLC67A1 (solute carrier family 67 member 1)
- PRDX5 (peroxiredoxin 5)
- MT1A (metallothionein 1A)
- SRXN1 (sulfiredoxin 1)
- LPO (lactoperoxidase)
- MT-2B (metallothionein-2A)
- EPX (eosinophil peroxidase)
- MT1D (metallothionein-1E)
- GPX5 (glutathione peroxidase 5)
- CP (ceruloplasmin)
- MT1C
- A0A287AI89
- GPX8 (glutathione peroxidase 8 (putative))
